pulmonary fibrosis
Mus musculus, Rat Genome Database disease ontology annotations

An interstitial lung disease that is characterized by destruction, scarring, and thickening of the interstitial lung tissues and progressive pulmonary function loss in a restrictive pattern, has symptom progressive shortness of breath, fatigue, and chronic cough, possibly has material basis in exposure to certain chemicals, autoimmune conditions, and radiation. It can be caused by inhaling hazardous chemicals, certain diseases, medication and genetics or unknown causes.

Identifier: DOID:3770
Synonyms: fibrosing alveolitides; Fibrosing Alveolitis; fibrosis of lung; pulmonary fibroses
Parent terms: is a interstitial lung disease; is a Fibrosis
Child terms with annotated genes: idiopathic pulmonary fibrosis (76); diffuse pulmonary fibrosis (1); Pulmonary Fibrosis and/or Bone Marrow Failure Syndrome, Telomere-Related (13)
Evidence codes: EXP inferred from experiment; IDA direct assay; IEP expression pattern; IMP mutant phenotype; ISO sequence orthology

Genes annotated directly (213):
- Fam13a: ISO from ClinVar PMID:25741868; ISO from CTD PMID:28166215
- Mmp1b: ISO PMID:22571259
- Scgb1a1: ISO PMID:16369113; ISO PMID:21239758
- Edn1 (endothelin 1): ISO from CTD PMID:17235729; ISO PMID:8099638; ISO PMID:9279246; 1 more
- Ccr5: IEP PMID:19762220; ISO PMID:15802346
- Tlr2: IMP PMID:19109203; IMP PMID:20610040
- Cdh1: IEP PMID:16924102; ISO PMID:20495078
- Hspa5: IEP PMID:22227563
- Mir140: ISO from CTD PMID:25926378
- Cat: ISO from CTD PMID:19684199; ISO PMID:21190578
- Ogg1: ISO from CTD PMID:35654123
- Il12b (interleukin 12b): IEP PMID:18598692; IMP PMID:20176803; ISO from CTD PMID:12193738
- Pot1a: ISO from ClinVar PMID:25741868
- Sirt3: ISO from CTD PMID:40840615
- Muc5ac: IEP PMID:19154443; ISO PMID:14680076
- Abca3: ISO from CTD PMID:26780485
- Mt2: EXP from CTD PMID:18528683
- Nfe2l2: ISO PMID:19138753; ISO from CTD PMID:23570914
- F5: severity, IMP PMID:11307811
- Ntrk2: IEP PMID:21330466
- Il1b: IEP PMID:20522787; ISO from CTD PMID:17266442; ISO PMID:19945540; 1 more
- Bad: ISO PMID:18198484
- Mkln1: ISO from CTD PMID:38460002
- Terc: ISO from ClinVar PMID:15082312
- Ccl11: IMP PMID:16314464; ISO from CTD PMID:16314464; ISO PMID:17620002
- Mir378a: ISO from CTD PMID:25926378
- Eln: ISO from CTD PMID:10761639
- Tfpi: treatment, ISO PMID:16338226
- Dnm1l (dynamin 1-like): ISO PMID:25284615
- Ager: ISO PMID:22669512; ISO PMID:24226635
- Col1a1: IEP PMID:31838832; ISO PMID:7511187 | treatment, IEP PMID:17579094
- Mbl2: ISO PMID:18637104
- Il1rl1: IEP PMID:17454104
- Tgfa: ISO from CTD PMID:18424623
- Zcchc8: ISO from ClinVar PMID:25741868
- B3gat1: ISO PMID:24127863
- Pdgfa: ISO from CTD PMID:16324872
- Il1a: ISO PMID:17309781; ISO PMID:9100454
- Mir193a: ISO from CTD PMID:30744607
- Spp1: IEP PMID:31838832; ISO from CTD PMID:25216247
- Mir100hg: ISO from CTD PMID:35472619
- Fgf1: ISO from CTD PMID:16324872
- Mir30a: ISO PMID:25284615; ISO from CTD PMID:25926378
- Mir26b (microRNA 26b): ISO from CTD PMID:25926378
- Adipoq: ISO from CTD PMID:25945502
- Mir101a: ISO from CTD PMID:28726637
- Ap3b1: ISO PMID:12125811
- Ccl2: IEP PMID:20833968; ISO from CTD PMID:16324872; ISO PMID:7525714
- Cxcr3 (C-X-C motif chemokine receptor 3): IMP PMID:15254596
- Hspa1b: ISO from CTD PMID:37307957
- Hspd1: ISO PMID:11746186
- Stat1: ISO PMID:16806015
- Calca: ISO from CTD PMID:17365031
- Il6: IDA PMID:20846163; ISO from CTD PMID:17266442
- Cxcl15: ISO from CTD PMID:17266442 | treatment, ISO PMID:28011398
- Mmp3: IMP PMID:21871427
- Hmox1: ISO from CTD PMID:15814490
- Hsp90ab1: ISO PMID:24670792
- F2 (coagulation factor II): IMP PMID:21312187
- Mecp2: ISO from CTD PMID:21435439
- Ccl4: ISO from CTD PMID:17720292
- Gch1: treatment, ISO PMID:23739137
- Dsp: ISO from CTD PMID:28166215
- Tmem63b: ISO from ClinVar PMID:25741868
- Sftpb: susceptibility, ISO PMID:13680361
- Naf1: ISO from ClinVar PMID:25741868
- Sftpc: IMP PMID:16251411; ISO from ClinVar PMID:11893657 | susceptibility, ISO PMID:20656946
- Stat3: IMP PMID:22684844; ISO from CTD PMID:30658076
- Defb3 (defensin beta 3): ISO PMID:17000097
- Cd36: ISO PMID:19439069 | severity, IDA PMID:20056742
- Twist1: ISO PMID:19893041
- Il17a: IDA PMID:18338242; IMP PMID:20176803; ISO PMID:20176803; 1 more
- Mmp2: ISO from CTD PMID:21468558
- Top2a: susceptibility, ISO PMID:16180014
- Egfr (epidermal growth factor receptor): IMP PMID:21177177; IMP PMID:8879184; ISO PMID:7524566
- Tlr4: IMP PMID:20017955; IMP PMID:20610040
- Il1rn: ISO from CTD PMID:18403674; ISO PMID:7767546 | disease progression, ISO PMID:17056243 | susceptibility, ISO PMID:10934117
- Ccr3: IMP PMID:16314464; ISO from CTD PMID:16314464
- Ace2: IMP PMID:20581171; ISO from CTD PMID:27550926
- Ccl22: ISO PMID:15993846; ISO PMID:19715610
- Bmp7: ISO from CTD PMID:17975199
- Ccl19: ISO PMID:17717200
- Il15: ISO PMID:21309737
- Ctrc: treatment, IDA PMID:32900484
- Ccl21b: ISO PMID:17717200
- Col5a2 (collagen, type V, alpha 2): ISO from ClinVar PMID:25741868
- Mir21a: treatment, ISO PMID:29084974
- Il18: IEP PMID:18598692; ISO PMID:15308504
- Ccn2: ISO from CTD PMID:15298857 | treatment, IEP PMID:19154443
- Csf2: ISO from CTD PMID:17894541; ISO PMID:9881949
- Igfbp3: ISO PMID:15681824
- Mir125a: ISO from CTD PMID:30658076
- Egr1: IEP PMID:20539010; IMP PMID:19679873 | disease progression, ISO PMID:19347046
- Ptgs2 (prostaglandin-endoperoxide synthase 2): ISO PMID:17825173; ISO PMID:21681100
- Skil: ISO from CTD PMID:23590892
- Fyn: ISO from CTD PMID:30658076
- Hsp90aa1: treatment, ISO PMID:37666859
- Agtr2: IMP PMID:18500976
- Mir223: disease progression, ISO PMID:32329871
- Il5: IEP PMID:17986108; IMP PMID:14975941; ISO from CTD PMID:17620002
- Chi3l1: severity, ISO PMID:20888745
- Defb4: ISO PMID:17000097
- Mir6240 (microRNA 6240): EXP from CTD PMID:25926378
- Lias: ISO from CTD PMID:32017981
- Ptx3: ISO from CTD PMID:22210019
- Mir122: ISO from CTD PMID:25926378
- Cysltr2: IEP PMID:20497024; IMP PMID:15328359; ISO from CTD PMID:15328359
- Mir10a: ISO from CTD PMID:25926378
- Sparc: IEP PMID:31838832
- Sftpa1: ISO PMID:10543276 | disease progression, ISO PMID:19347046 | susceptibility, ISO PMID:13680361
- Serpina3n: treatment, IMP PMID:32900484
- Pdgfra: ISO PMID:9458803
- Sod3: ISO from CTD PMID:15298984
- Ccl17: ISO PMID:15993846; ISO PMID:19715610
- Areg: ISO from CTD PMID:26817844
- Igfbp5: ISO PMID:15681824
- Il18r1: ISO PMID:15308504
- Nkx2-5: ISO PMID:19395679
- Apoa1: IEP PMID:20463180
- Parp1: IMP PMID:23260200; ISO from CTD PMID:27704718
- Cma1: ISO from CTD PMID:15297733
- Il13: IMP PMID:20176803; ISO from CTD PMID:15322207; ISO PMID:19654941 | treatment, IEP PMID:19154443
- Egf: ISO from CTD PMID:17266442
- Mir145a: EXP from CTD PMID:25926378
- Snhg6: ISO from CTD PMID:35785413
- Tab2: treatment, IEP PMID:32506869
- Mir425: ISO from CTD PMID:25926378
- Nos2: IMP PMID:20668217
- Serpine1: ISO PMID:16224526; ISO PMID:20061390 | treatment, ISO PMID:22659625
- Cebpa: ISO from CTD PMID:29078374
- Bdnf: ISO PMID:12917229
- Sod1: ISO from CTD PMID:26699812
- Chit1: ISO PMID:19347743 | treatment, IEP PMID:35122869; IMP PMID:35679109; IMP PMID:36934237
- Alox5: ISO PMID:8621765
- Notch1 (notch 1): ISO PMID:27982686
- Ngfr: IMP PMID:17576803
- Psen2 (presenilin 2): IMP PMID:10518543
- Mir345 (microRNA 345): ISO from CTD PMID:25926378
- Mtor: ISO from CTD PMID:28936961
- Cflar: IEP PMID:22582174
- Hgf: ISO from CTD PMID:16324872; ISO PMID:8952317
- Agtr1a: IMP PMID:18500976
- Rhox3h: EXP from CTD PMID:25926378
- Hspa1a: ISO from CTD PMID:37307957
- Ccr4: ISO PMID:15993846
- Cxcr2: IMP PMID:18836137
- Ccr2: IMP PMID:15743780; ISO from CTD PMID:14609568
- Tgfb1: IDA PMID:19542246; IEP PMID:20833968; IEP PMID:31838832; 3 more | treatment, ISO PMID:26822530
- Acta2: ISO from CTD PMID:30639579
- Habp2: ISO PMID:20818495
- Bdkrb1: ISO PMID:20451601
- Mir490: ISO from CTD PMID:33482250
- Tlr9: ISO PMID:18633634
- Mmp9: ISO PMID:17121240; ISO from CTD PMID:21468558 | treatment, ISO PMID:23318412
- Mir200c: ISO from CTD PMID:25926378
- Pdgfb: IEP PMID:21868503; IMP PMID:22523431; ISO from CTD PMID:15286697
- Grem1: ISO from CTD PMID:17975199
- Cxcl2: ISO from CTD PMID:16324872
- Stat6: ISO from CTD PMID:26699812
- Anxa1: ISO PMID:9269316
- Lamb1: ISO from CTD PMID:28444932
- Ace: IMP PMID:20651228; ISO PMID:17506716; ISO PMID:17506718; 2 more
- Col3a1: ISO from CTD PMID:26817844 | disease progression, IEP PMID:31838832
- Cd86: IEP PMID:20395561
- Mmp1a: ISO PMID:22571259
- Mir702: EXP from CTD PMID:25926378
- Cfd: ISO from CTD PMID:22832039
- Gstp1: ISO PMID:17044913
- Csf3: ISO from CTD PMID:17894541
- Jag1 (jagged 1): ISO PMID:27982686
- Tnf: IEP PMID:17454104; IMP PMID:2156165; IMP PMID:7542280; 2 more | treatment, IEP PMID:19154443
- Ngf: ISO PMID:12917229
- Ccr8: ISO PMID:15993846
- Fgf7: ISO from CTD PMID:15677771
- Mir29c: ISO from CTD PMID:25926378
- Col1a2: ISO PMID:7511187
- Igf1: ISO from CTD PMID:15286697
- Cav1: IMP PMID:18759267; ISO from CTD PMID:36053221
- Tert: ISO from ClinVar PMID:12167716
- Fn1: ISO from CTD PMID:26817844
- Dkc1 (dyskeratosis congenita 1, dyskerin): ISO from ClinVar
- Icam1: ISO PMID:19254480
- Smad7: ISO from CTD PMID:23590892
- Scgb3a2: IDA PMID:21478551
- Elane: ISO PMID:19995276
- Mir326: ISO from CTD PMID:25926378
- Agt (angiotensinogen): ISO from CTD PMID:28960804 | treatment, ISO PMID:24168260
- Plau: IMP PMID:12376355 | treatment, ISO PMID:23327706; ISO PMID:7516275
- Parn: ISO from ClinVar PMID:16199547
- Ccl5: IEP PMID:20833968; ISO from CTD PMID:17620002
- Kif15: ISO from ClinVar PMID:35417304
- Il4: IEP PMID:20490462; IEP PMID:20861649; ISO from CTD PMID:12574379 | treatment, ISO PMID:24269241
- Vwf: ISO PMID:8811296
- Lepr: IMP PMID:21317313
- Cysltr1: IMP PMID:14970333; ISO PMID:20959046
- Mfn2: treatment, ISO PMID:24912636
- Timp1: ISO from CTD PMID:21468558 | treatment, ISO PMID:23318412
- Defb1: ISO PMID:17000097
- Fgf2: ISO from CTD PMID:8952537
- Cebpb: ISO from CTD PMID:17177178
- Cd28: IEP PMID:20395561
- Il9: IMP PMID:11306428
- Calr: IEP PMID:18563736
- Mir451a: ISO from CTD PMID:34460027
- Muc5b: ISO from ClinVar PMID:25741868
- Ccl3: ISO from CTD PMID:16324872
- Tgfbr2: ISO PMID:17077588
- Smad4: treatment, ISO PMID:21941776; ISO PMID:22558986
- Ccl21a: ISO PMID:17717200
- Chrm3: ISO PMID:18480105
- Brd4: treatment, IMP PMID:23759512
- Tinf2: ISO from ClinVar PMID:18252230
- Hmgb1: ISO from CTD PMID:27616297

Further genes annotated to more specific terms (54):
Cxcl5, Mir31, Pkd1, Smad2, Scn2a, Hspa1l, Chia1, Slc40a1, Ythdf1, Ctss, Nop10, Rtel1, Mir184, Setd2, Tnni3, H2-Eb1, Klrk1, Serpine2, Dpp9, Ccl12, Hba-a2, Cftr, Smad6, Ear1, Fosl2,
Tslp, Rpa1, Hif1a, Ep300, Muc1, Fgfr2, Hba-a1, Stn1, Thbd, Akt1, St14, Mapt, Rora, Hbb-b1, Crlf2, Fas, Esr1, Trpa1, Il2ra, Ehmt2, Gper1, Cxcl14, Ddr1, F3, Fasl,
Wnt5a, Ackr1, Atp11a, Rnase2a
